# nucleokinesis involved in cell motility in cerebral cortex radial glia guided migration

Organism: Sus scrofa
Source: Gene Ontology annotations
Aspect: biological process
Evidence codes: IEA electronic annotation

The microtubule-mediated movement of the nucleus that is required for the movement of cells along radial glial fibers as a component of the process of cerebral cortex glial-mediated radial cell migration.

Genes annotated directly (1):
- SUN1 (Sad1 and UNC84 domain containing 1): involved in, IEA

Identifier: GO:0021817
Synonyms: nucleokinesis involved in cell locomotion in cerebral cortex glial-mediated radial migration
Parent terms: is a nuclear migration along microtubule; part of modulation of microtubule cytoskeleton involved in cerebral cortex radial glia guided migration
